Organism: Rattus norvegicus
Source: Gene Ontology annotations
Aspect: biological process
Evidence codes: IBA biological aspect of ancestor; IDA direct assay; IEA electronic annotation; IMP mutant phenotype; ISO sequence orthology; ISS sequence or structural similarity

Genes annotated directly (13):
- Wasl (WASP like actin nucleation promoting factor): involved in, IDA PMID:20730103
- Pacsin3 (protein kinase C and casein kinase substrate in neurons 3): involved in, IEA; ISO
- Sgip1 (SH3GL interacting endocytic adaptor 1): acts upstream of or within, ISO
- Snx9 (sorting nexin 9): involved in, IEA; ISO
- Cavin2 (caveolae associated protein 2): involved in, ISS; IEA; ISO
- Bin2 (bridging integrator 2): involved in, ISS; IBA; ISO
- Ehd2 (EH-domain containing 2): involved in, ISS; IEA; ISO
- Pacsin2 (protein kinase C and casein kinase substrate in neurons 2): involved in, IEA; ISS; IBA; ISO
- Fnbp1l (formin binding protein 1-like): involved in, IBA; ISO
- Whamm (WASP homolog associated with actin, golgi membranes and microtubules): involved in, IEA; ISO
- Pacsin1 (protein kinase C and casein kinase substrate in neurons 1): involved in, IMP PMID:22355135; IEA; IBA; ISO
- Snx33 (sorting nexin 33): involved in, IBA; IEA; ISO
- Micall1 (MICAL-like 1): involved in, ISS; ISO

Genes annotated directly: involved in, IBA (4):
Bin3, Fnbp1, Snx18, Trip10

GO term: plasma membrane tubulation
A membrane tubulation process occurring in a plasma membrane.
Identifier: GO:0097320
Parent terms: is a plasma membrane organization
